negative regulation of cell migration
Bos taurus, Gene Ontology annotations

Any process that stops, prevents, or reduces the frequency, rate or extent of cell migration.

Identifier: GO:0030336
Synonyms: down regulation of cell migration; down-regulation of cell migration; downregulation of cell migration
Parent terms: is a regulation of cell migration; is a negative regulation of cell motility
Regulates: negatively regulates cell migration
Child terms with annotated genes: negative regulation of leukocyte migration (17); negative regulation of endothelial cell migration (28); negative regulation of epithelial cell migration (6); negative regulation of fibroblast migration (6); negative regulation of smooth muscle cell migration (7); negative regulation of trophoblast cell migration (4); negative regulation of wound healing, spreading of epidermal cells (2); negative regulation of metanephric mesenchymal cell migration (1); negative regulation of neuron migration (2)
Aspect: biological process
Evidence codes: IBA biological aspect of ancestor; IEA electronic annotation; ISS sequence or structural similarity

Genes annotated directly (2):
- PLXNB3 (plexin B3): involved in, IBA; IEA
- RAP2C (RAP2C, member of RAS oncogene family): involved in, ISS; IBA

Genes annotated directly: involved in, IEA (55):
A0AAF6ZDH4 ACVRL1 ADAM15 ADARB1 BMP10 CD74 CDH1 CHRD CITED2 CLDN19 CLDN3 CLIC4 CYP1B1 DACH1 DAG1 DLC1 DLG5 DNAI3 DSG3 EMILIN2 ENG EPHA4 EPPK1 FIGNL2 FOXO3
FUZ GSK3B GTPBP4 IGFBP5 ITGB1BP1 JAG1 KANK1 KLF4 LDLRAD4 LIMA1 MAPK15 MIA3 MIIP MITF MMRN2 NAV3 NGFR PODN PTPRJ PTPRT PTPRU RECK RHOB SCAI STK24
STK26 TGFBR3 TP53INP1 WNT4 ZMYND8

Genes annotated directly: involved in, IBA (4):
RAP2A, SRGAP2, SRGAP1, SRGAP3

Genes annotated directly: involved in, ISS (6):
- SULF1 (sulfatase 1)
- RNF20 (ring finger protein 20)
- ARPIN (actin related protein 2/3 complex inhibitor)
- ABHD2 (abhydrolase domain containing 2, acylglycerol lipase)
- ADIPOQ (adiponectin, C1Q and collagen domain containing)
- DPEP1 (dipeptidase 1)

Further genes annotated to more specific terms (61):
- A0AAF6ZA83
- ACVR1C (activin A receptor type 1C)
- ADGRB1 (adhesion G protein-coupled receptor B1)
- ADGRG1 (adhesion G protein-coupled receptor G1)
- AKT1 (AKT serine/threonine kinase 1)
- ANGPT4 (angiopoietin 4)
- APOD (apolipoprotein D)
- APOE (apolipoprotein E)
- APOH (apolipoprotein H)
- ATP2B4 (ATPase plasma membrane Ca2+ transporting 4)
- BCR (BCR activator of RhoGEF and GTPase)
- C5 (complement C5)
- CCL2 (chemokine (C-C motif) ligand 2)
- CD69 (CD69 molecule)
- COL3A1 (collagen type III alpha 1 chain)
- CORO1B (coronin 1B)
- CSNK2B (casein kinase 2 beta)
- DAB2IP (DAB2 interacting protein)
- DNAJA4 (DnaJ heat shock protein family (Hsp40) member A4)
- DUSP1 (dual specificity phosphatase 1)
- DUSP10 (dual specificity phosphatase 10)
- EMILIN1 (elastin microfibril interfacer 1)
- EVL (Enah/Vasp-like)
- FGF2 (fibroblast growth factor 2)
- GADD45A (growth arrest and DNA damage inducible alpha)
- GDF15 (growth differentiation factor 15)
- GDF2 (growth differentiation factor 2)
- GJA1 (gap junction protein alpha 1)
- HDAC5 (histone deacetylase 5)
- HOXA7 (homeobox A7)
- HRG (histidine rich glycoprotein)
- HYAL2 (hyaluronidase 2)
- IGFBP3 (insulin like growth factor binding protein 3)
- IL27RA (interleukin 27 receptor subunit alpha)
- IL4 (interleukin 4)
- JUP (junction plakoglobin)
- KRIT1 (KRIT1 ankyrin repeat containing)
- LRCH1 (leucine rich repeats and calponin homology domain containing 1)
- MACIR (macrophage immunometabolism regulator)
- MIR124A-1 (microRNA mir-124a-1)
- MYOCD (myocardin)
- NBL1 (NBL1, DAN family BMP antagonist)
- NDRG4 (NDRG family member 4)
- NODAL (nodal growth differentiation factor)
- NOTCH1 (notch receptor 1)
- PFN2 (profilin 2)
- PHLDB2 (pleckstrin homology like domain family B member 2)
- PTGER4 (prostaglandin E receptor 4)
- PTPN23 (protein tyrosine phosphatase non-receptor type 23)
- PTPRG (protein tyrosine phosphatase receptor type G)
- PTPRM (protein tyrosine phosphatase receptor type M)
- RAC1 (Rac family small GTPase 1)
- RIPOR2 (RHO family interacting cell polarization regulator 2)
- SPRED1 (sprouty related EVH1 domain containing 1)
- SYNJ2BP (synaptojanin 2 binding protein)
- TBXA2R (thromboxane A2 receptor)
- TGFB1 (transforming growth factor beta 1)
- THBS1 (thrombospondin 1)
- TIMP1 (TIMP metallopeptidase inhibitor 1)
- TMSB4 (thymosin beta-4-like)
- VASH1 (vasohibin 1)
